Phenotype: Mandibular pain
Species: Homo sapiens
Database: Human Phenotype Ontology gene annotations
Description: An unpleasant sensation characterized by physical discomfort (such as pricking, throbbing, or aching) localized to the mandible.
Identifier: HP:0200025
Synonyms: Lower jaw pain
Parent terms: is a Abnormal mandible morphology; is a Pain

Genes with this phenotype in their diseases (3):
- SCN9A (sodium voltage-gated channel alpha subunit 9): paroxysmal extreme pain disorder (OMIM:167400)
- LRP5 (LDL receptor related protein 5): autosomal dominant osteopetrosis 1 (OMIM:607634, 1/10)
- CDC73 (cell division cycle 73): Parathyroid carcinoma (ORPHA:143, occasional); Hyperparathyroidism-jaw tumor syndrome (ORPHA:99880, occasional)
